Transcription factor: ZNF831 (zinc finger protein 831)
Species: Homo sapiens
Database: ChEA3 tissue library, breast
Content: genes co-expressed with the factor in samples of this tissue

Co-expressed genes (300):
PPP1R16B, WDFY4, TRBV3-1, IKZF3, IARS2P1, ZNF90P3, RP11-972P1.8, CD37, ZNF141, SLAMF6, GRM7, ZNF431, PRKCH, RBM28, FAM186A, VWA5B1, TRBC2, P2RX7, CXCR6, CD6, ZNF8, KCNB1, USP29, TRBV2, IKZF1,
CASP10, VWCE, ZNF568, ANKRD44, CD28, CLDN18, BACH2, CXCR3, NLRP8, ZNF530, NEUROD6, CD38, GLB1L3, SELPLG, ASZ1, MRNIP, SCML4, CD96, CHRNB3, SIPA1, LAG3, B3GAT1, AKNA, APOBEC3F, RP11-63K6.5,
CLEC2D, FYN, IGLV3-4, COX18, SNX29P2, RP5-1106E3.1, UBTFL10, ZNF619, PRAMEF33, TRBC1, DUTP4, SLC2A11, PTPN7, ZC3H12D, RP11-44D5.1, FNTAP2, RP1-305G21.1, FBXO24, CACNG8, OR9G3P, IL7R, MDGA1, OLA1P3, RP11-267C16.2, FNBP1P1,
STAT5B, TAGAP, CRX, ZNF200, STAT4, MDS2, DNAH10OS, RASA4CP, RP11-218F4.2, BSNDP2, DET1, RP3-495O10.1, RP1-191J18.65, CTD-2375G15.1, OTOP2, KLRK1, AC006994.3, TMCO2, MAST3, RP11-393N4.2, ZNF335, CLN8, PPP1R26P2, ACTG1P17, IL38,
RP11-308D16.2, RP1-276J11.2, RP11-75L1.2, HLA-DOA, NRIP2, NIBAN3, RP11-492I2.1, RP13-228J13.10, ANTXRLP1, RP11-804M7.1, DOCK8, HSPD1P8, PRR34, WHRN, RP11-46I8.1, ZGRF1, LINS1, SFTPB, DRAXINP1, SLC35F1, TNPO1P1, AC005281.1, DDX25, CTC-412M14.6, HYCC2,
CRTAM, SLC22A6, PLCXD1, PLA2G4E, TCEANC, SOHLH1, RP11-690C23.4, SMG1P7, RP11-210L7.1, PLA2G2D, TBC1D28, SS18L2P2, NME6, FAM180B, RPL7P41, CEACAM18, RP11-627D16.2, RP11-333E13.4, C1orf167, SIRT2, BSNDP1, ALOX12P1, RNF125, BMP8A, CERKL,
PRR19, VN1R2, RP11-220H4.2, KRTAP4-7, KCNN3, NLRC3, CIITA, RP11-221H10.2, MYT1, APOBEC3G, DNAJB13, TMEM232, RP11-1023L17.2, IL6RP1, RP11-454K7.2, EIF4EBP2P2, MED15P3, CCL27, HLA-L, RBPJL, MTND5P7, LELP1, OR11H12, TMEM116, RP11-379P1.4,
CCR6, SPATA6L, TMEM151A, IGHV1OR21-1, PRAMEF29P, KCNK9, TLR10, ZNF589, HTR3D, RPL18AP2, AKR1C8, RP11-49P4.7, UMODL1, RPL17P49, SYTL3, FAM78A, TAAR4P, RP11-15D14.1, RP11-398A8.1, CXCR4, CTB-23I7.1, ERICH6B, HSP90AB3P, RP11-8L8.1, RP11-231P20.2,
AC010492.5, SMIM31, BX682235.1, XXYAC-YR12DB5.1, RP11-313I2.7, MTCYBP5, SLC22A16, XXBAC-BCX105G6.11, AC005008.3, AP005901.1, SERPINA7P1, IL36RN, MOB2, PYHIN1, RP11-451O18.1, RP11-641A6.5, COMMD4, CTD-2017D15.1, CTSL3P, COL11A2P1, FAM170B, OR5G1P, GRXCR2, MUPP, RP11-359P18.6,
RP11-279O22.1, RPL23AP44, RNPS1P1, GRIFIN, VN2R9P, RSPH6A, KB-1410C5.1, REXO1L6P, OR3A4P, MTCO3P46, NUP58P1, CXCL1P1, RP1-274L7.4, WT1, LL22NC03-30E12.10, MITD1, AKAP4, RP11-730A19.5, ROBO2P1, RP11-109E12.4, CTB-60E11.11, ADGRF5P2, HMGN2P19, RP11-371E8.2, OR3A5P,
RP11-863N1.4, DNM1P34, GS1-115M3.4, RP11-406A20.5, ZNF570, C1QTNF4, LL22NC03-30E12.11, SUMO2P4, ABRAXAS1, PANK2, RP11-2I17.1, PRAMEF20, RPL23AP2, RP11-166J5.1, KRT18P59, AC007115.3, RILPL2, OR5M1, KRT18P12, PPATP2, OPN5, HSD3BP3, GU182353.1, VN1R33P, OR5AQ1P,
RPS20P22, FCAR, LETMD1, RP11-759A9.2, SV2A, RP11-169L17.3, OR7E162P, RP11-135M8__A.1, MMD2, RP11-561B11.1, AC006427.2, PHB2P1, SLA, RP11-451F20.1, ZNF646P1, CYCSP12, RP11-69I13.1, RP11-62L10.1, RP4-735N21.1, FRMD8P1, TNFAIP8, OR4N3P, FCRL2, RP11-529A4.9, OR5BR1P
